NKX2-2 (NK2 homeobox 2)
Homo sapiens, ChEA3 tissue library, lymphatic

Content: genes co-expressed with the factor in samples of this tissue

Co-expressed genes (300):
LELP1, CGA, DKK4, KRT16P1, HAPLN4, PAPPA2, KRT16P3, ALB, FETUB, KRT16P2, MUC6, CYP17A1, OPRPN, AC010091.1, TM6SF2, AFP, TTR, SLCO1B3, NR1I2, UGT2B10, SERPINC1, RP11-35N6.6, NKX1-2, P2RX2, F13B,
AKR1B10, MASP1, UGT1A9, CLDN15, ANXA10, RTP3, AHSG, KNG1, PFN1P11, PON3, ASB17, UGT1A3, RP11-404G16.2, SLCO1C1, SAA4, DAO, DDX43P3, LECT2, SLC10A1, KCNC2, PON1, AKAIN1, GALNT9, MAGEA1, AZGP1,
PRR9, MTTP, C3orf85, PFKFB1, AOC4P, CCL16, GSTA1, SLC6A11, ADH1A, APOH, F11, GPRC5C, TFR2, HGFAC, AKR1B10P1, GDF15, PPP1R3G, GABRA5, AKR1C4, TM4SF5, UNC5D, TDO2, VIL1, SERPINA4, KLKB1,
UGT2B15, ARID3C, GAMT, CYP8B1, ADH1C, GLYAT, AFM, FGL1, RBP4, CPB2, FAM47E-STBD1, RP11-618I10.2, RP11-618I10.1, UGT2B11, FOXA3, SLC1A2, ACOX2, ADH4, KCNU1, CES2, RPL39P, APOC3, F9, KRT17P4, SLC6A13,
F2, RP11-134C1.1, GYS2, PKLR, MLXIPL, APOA1, CCL15, PLG, FMO3, ANG, SRD5A2, ITIH1, VENTXP3, ANGPTL3, FMO5, KCNE4, PIPOX, AC007326.12, TF, APOC4, CYP4A22, SHD, DCXR, CHST13, AADAC,
AZGP1P2, RP11-468N14.3, LINC03041, AZGP1P1, SYT9, FAM133A, PRODH2, FTCD, RP11-545J16.1, USH1C, GBA3, BDKRB2, RP11-132A1.6, PEPD, DMRTA1, SLC38A3, TAFA5, UGT1A4, RP11-299H22.4, ANGPTL8, GMDS, SLC17A3, TAT, AC005077.14, NR0B2,
AC007325.4, PAK3, SLC22A10, CLDN14, NRTN, PROC, F7, SLC51A, APOA5, CNTFR, OTC, CHAC1, G6PC1, MYOM2, AS3MT, SCCPDH, GSTA7P, PDX1, SLC17A4, AP000445.1, SYT10, UGT2B4, ASGR1, SLC2A2, SLCO1B1,
RP11-485O14.1, HABP2, GPR37, RP11-740C1.2, C8G, GLTPD2, RP11-248E9.7, SPINK14, AMBP, SLC67A1, UGT2A3, APOF, CHST8, KCNJ8, MUC5B, TRIM55, OCA2, CYP4F11, STBD1, ECHS1, SLC22A1, BAAT, GSTM3P1, TRIM15, DGCR5,
TSPAN8, F5, SERPINA11, AC007326.9, CCND2P1, CLRN3, SLC17A1, A1BG, SLC25A6P5, ZFPM1, SLC27A5, RP11-404P21.9, AC007064.29, TM4SF4, ABCG5, C9orf57, TSKU, EHHADH, SMOC1, CYP4A11, MPND, CAPZA3, RP11-405A12.1, RP11-299H22.3, HRG,
RP11-404P21.8, MEP1B, STAP2, HNF4G, COL5A3, C6, UPB1, CYP4F12, OTOG, AGR2, AC009963.3, RPL7P60, TM7SF2, HPN, NAT8, CFHR4, RNF128, SYTL5, HGD, RAB17, CYP4F2, REEP6, SNX2P2, ITIH2, BDKRB1,
ACMSD, LYPD1, SLC25A15, DCDC2, ATF5, APOA2, TTPA, OSGIN1, RPL39P40, SCGN, PCK2, AKR7A3, RBPMS2, RP11-255M6.1, RDH5, PLA2G12B, SOWAHA, CHRDL2, C4BPB, A1CF, RPL12P36, EVA1A, CH507-254M2.6, ARSLP1, CYP4F3,
RP11-19J5.1, CAMSAP3, ETNPPL, MARCHF11, H2AP, CYP3A5, MT1G, CES5A, MRAP, RP5-991C6.2, UNC13B, TRAPPC9, GATA4, RP13-347D8.1, APOC4-APOC2, C2, CRCP, KRT19P6, LHX9, ETV4, F12, ADIG, PGLYRP2, ADHFE1, SLC6A12
